# CDK8/Cdk8

Organism: Mus musculus
Source: PTMsigDB
Category: kinase substrate sites curated by PhosphoSitePlus

Substrates and sites (4):
- Osbpl3 (oxysterol binding protein-like 3): S302; S303; S250; T248
- P42225: S727
- Stat3 (signal transducer and activator of transcription 3): Y705
- Stat5a (signal transducer and activator of transcription 5A): S725
